# progesterone receptor-negative breast cancer

Organism: Homo sapiens
Source: DisGeNET, all sources
Class: Neoplastic Process

Score 0.1 to 0.3 (1):
ESR1

Score below 0.1, mostly text-mined (23):
- PGR (progesterone receptor)
- AR (androgen receptor)
- CCND1 (cyclin D1)
- BRCA2 (BRCA2 DNA repair associated)
- CDH1 (cadherin 1)
- ERBB2 (erb-b2 receptor tyrosine kinase 2)
- ERCC2 (ERCC excision repair 2, TFIIH core complex helicase subunit)
- ESR2 (estrogen receptor 2)
- PTK2B (protein tyrosine kinase 2 beta)
- HLA-DQB1 (major histocompatibility complex, class II, DQ beta 1)
- TERT (telomerase reverse transcriptase)
- TLR4 (toll like receptor 4)
- TP53 (tumor protein p53)
- TP53BP1 (tumor protein p53 binding protein 1)
- XRCC4 (X-ray repair cross complementing 4)
- ABCG2 (ATP binding cassette subfamily G member 2 (JR blood group))
- SLCO1B1 (solute carrier organic anion transporter family member 1B1)
- SF3B1 (splicing factor 3b subunit 1)
- WSB1 (WD repeat and SOCS box containing 1)
- TLR9 (toll like receptor 9)
- RETN (resistin)
- CRB3 (crumbs cell polarity complex component 3)
- MIR200C (microRNA 200c)

UMLS: C4733093
